# substance dependence

Organism: Homo sapiens
Source: Harmonizome dataset DISEASES Text-mining Gene-Disease Association Evidence Scores
Set type: disease
Association: gene-disease associations from automated text-mining of biomedical literature
Measurement: association by text-mining

A substance-related disorder that involves the continued use of alcohol or other drugs despite despite problems related to use of the substance. (Human Disease Ontology, DOID_9973)

Genes (594):
CHRNA5, GABRA2, CHRNA3, DRD2, OPRM1, ADH1B, CHRNB4, CHRNA4, SLC6A4, ALDH2, ANKK1, CHRNB3, ADH4, ADH7, SLC6A3, CHRNA6, DRD4, FGD1, CHRNB2, GGT1, CNR1, DRD3, OPRD1, HTR1B, CYP2A6,
CRH, ADH1A, PDYN, GABRB1, OPRK1, CHRM2, CHRNA2, ADH6, DRD1, GABRG1, COMT, MAOA, HTR2A, TAS2R16, HTR3B, BDNF, CRHR1, TTC12, GABRA6, NKAIN1, POMC, GABBR1, PKNOX2, CHRNA10, NPY,
KCNJ9, FOS, GABBR2, TPH1, TF, GRIN2B, GABRA4, ADCY2, MAOB, DSTN, GGT2P, PENK, CREB1, PHF3, GRIK3, TPH2, GABRB2, NPFF, DRD5, GABRA1, HTR7, SERINC2, NRXN1, PCNX1, FAAH,
CHRNA9, GRM2, NTRK2, ANKRD7, OR51L1, FSIP2, TESK2, ALDH1A1, TH, CYP2E1, UNC79, PNOC, GHRL, CHRNB1, FOSB, FYB1, HTR1A, FRMD4A, TAS2R38, DBH, HYKK, SLC1A2, CCKBR, GOT1, GABRG2,
MTIF2, C1QTNF7, CHRNA7, GOT2, NRXN3, AUTS2, GRM3, KCNJ6, GRM7, OPN3, NRDC, GRIN2A, OPRL1, IPO11, GAL, DBI, GOLM2, GRIA1, HCRTR2, MANEA, CCK, ATP9A, SLC6A2, GALR1, CCDC63,
HTR3A, NISCH, ZCRB1, LINC02694, DCXR, ANKFN1, MAP3K4, FAM53B, HTR2C, HOMER2, ALDH1L2, SNCA, SRRD, GRM5, HCRTR1, ARID5A, CLEC19A, GABRB3, GRIK1, TMEM108, DTWD2, HINT1, CMTM8, THSD7B, CAMK4,
C15orf32, OSBPL5, ADCY7, CRHBP, PTP4A1, AKR7A3, CHRFAM7A, GABRG3, HCRT, ARRB2, ADCY8, CCKAR, GAD1, RGS17, SLC18A2, CHRND, TAP1, UBAP2, CHRNG, CTU2, ADRA2A, TAGLN3, NPS, NPY2R, ASTN1,
SRD5A1, CSNK1E, ACBD5, MAMSTR, ZCCHC14, PRL, CAMK2G, FKBP5, CRHR2, STON2, AGPS, WASF3, IGBP1, DSCAML1, HOMER1, KCNG2, GALR3, NDST4, SGIP1, DAD1, GHSR, ALDH3B2, TACR1, PECR, UTP20,
ARC, RGS20, ABLIM1, LEP, PPP1R1B, NKAIN2, LILRA1, KLF11, GLRA3, SLC6A9, HECTD4, ADORA1, SLC6A5, INTS8, MARK1, CYP2B6, CAMK2A, GRM8, MEA1, CHRNA1, THEMIS, FTO, CPLX4, GRM1, ARRB1,
GABRA5, GPR55, CREB3, FLVCR2, TDO2, KCNMA1, GABRR2, EYS, SEC24D, TAC1, ARL15, GRIN1, GRIA2, SLCO3A1, NPY1R, SDHAF3, CPLX3, NRG3, CSMD2, RFX4, DKK2, MREG, CLOCK, NR4A2, CDH13,
MIB2, EPHB1, UBE3C, GRID1, MPIG6B, ANAPC1, ALDH9A1, CHRM1, CSMD1, NAP1L4, SLC1A3, LVRN, TRH, CYP2D7, ADCY1, ADCY3, CYP2D6, GABRR1, TNN, OR10R2, GABRP, ZNF699, KPNA3, NGF, CHRM5,
PDE10A, MOGS, CALY, BICD1, NTS, DNASE2B, COL25A1, DNM1, PLCL1, INSC, MGLL, KCNB2, GRIA3, RNASE2, NCK2, CINP, MAP3K9, ADCY5, SNPH, RGMB, PRKG2, NALCN, NDUFS4, DUSP8, KCNT1,
GATA4, CD4, CHAT, NTSR1, PER2, DDC, HRH3, NFKB1, HES2, SGCE, H6PD, SLC35B4, RGS19, LARS1, GPD1L, APOBEC3A, CBARP, GDNF, GRIN3A, GLUD2, GAGE12F, GRK3, MYOZ2, KDM4C, FGD4,
PIGG, NEUROD2, CORT, GRIA4, AIM2, TCTA, NR3C1, ADH5, RBPMS, ACP4, PDE4A, SLC7A11, GCNT2, ARF4, ANKS1A, PRDM16, MEGF6, SYT2, NCAM1, HTR5A, SULT2A1, BPI, CDNF, NRCAM, VAMP1,
CALM3, CALM2, HYLS1, CALM1, ANK1, NPY5R, PSMA4, PATJ, HTR2B, GALNT2, AKAP5, EFNA5, SYNE1, SPSB1, XYLT2, KANK1, TAT, GAD2, CCDC88A, CPLX1, LY96, SNRNP70, SALL2, FAM13A, SLC27A2,
GRK5, MGP, TIPARP, TFIP11, UCN3, AVP, PHLDA2, CREB3L4, DLL1, CTDSP2, MAF, SLC19A3, BCHE, GGA3, DSC3, DTNBP1, GLS2, MC5R, KCNQ5, SNRNP40, PDLIM5, TECR, CPLX2, NLGN4X, DACT3,
IFI44L, EPHB2, CHM, AKAP9, POLI, AKR1C3, APOBEC3B, RXRB, NLE1, VIPR2, ITGA2, ITGAD, RNF19B, BMAL1, SEMA5A, ACSL4, NPPA, CNOT2, CIRBP, CRLF1, GABRE, SOD2, ACTG1, SLC23A1, ALDH7A1,
SYN1, DDX6, CNTN4, SEPTIN6, SPATA21, CNTN6, ACTN1, NRG1, PLCG1, MGAM, HSPH1, MAP6, FBXO2, TOR1A, ELP1, GPX5, ADGRL4, PATE1, NOS1, CNTN3, NOTO, SLC1A6, DNAJC5, ADORA2A, MAPK7,
TAC3, NPSR1, EIF2AK3, APEH, FOLH1, TACR3, CXADR, PLOD1, NCOR2, TRPV1, EFNB1, ACTB, ADCY4, STXBP1, SYT1, RAB3A, ADRA1A, STX8, SIX4, COCH, ADCY10, ADCY9, NOVA2, NR1I3, ADCY6,
GBE1, NTF3, PTPRN2, LRPAP1, NRL, NSF, ABAT, NPR1, GUCY2C, ASPN, NOCT, FHL1, RGS4, CHST14, NOS2, HSPB1, PEBP1, ITGB1, CYP2C19, GYPA, SUCLG2, ABCB1, YWHAG, LRRC38, PAM,
NLGN1, CNTN1, NR2C2, FTCD, HTR1F, PIR, PPIG, PER3, CYP2C8, TOX3, GDF5, NDEL1, HAS1, UST, MARS1, SHC3, SLC4A1, NR1I2, CLPTM1L, EGLN2, CGA, ADRA1D, GGN, HHIP, ZDHHC23,
CTSA, NFYA, MFRP, BEST1, CYTL1, PDE4B, GABARAP, NDUFB9, CNR2, SKI, FOXD3, SLC17A6, PSENEN, TRPC6, PCYT1A, APPL1, IL33R, NEUROD1, ORMDL3, PNPLA3, EXT1, F2R, LYVE1, HSP90AA1, FLNB,
STX1A, BMAL2, LTBP1, ALLC, PCSK7, GALR2, UGT1A6, PPARGC1B, ERAS, LRP8, THAP1, B3GAT2, ERBB4, LATS1, LMO1, GRIK4, HSPA4, LSS, HSPA8, ALYREF, GAGE12I, SKP1, ENO2, CKMT2, JUN,
P2RX4, REL, CYP2A13, CNTF, SLC17A7, CRYGD, CYP2C9, OPA3, CKMT1B, C1QBP, DNAJB1, SOS1, APBB1, ADCYAP1, GNB3, HIP1, NR4A1, SH3BP5, VCP
